Set: Muscle Tissue Development (GO:0060537)
Species: Homo sapiens
Database: Enrichr library GO Biological Process 2026
Set type: genes annotated to a Gene Ontology biological process
Resource: http://www.geneontology.org/

Genes (14):
- BMP4 (bone morphogenetic protein 4)
- CSRP2 (cysteine and glycine rich protein 2)
- SMO (smoothened, frizzled class receptor)
- CSRP1 (cysteine and glycine rich protein 1)
- CSRP3 (cysteine and glycine rich protein 3)
- SHH (sonic hedgehog signaling molecule)
- NF1 (neurofibromin 1)
- ENG (endoglin)
- PGM5 (phosphoglucomutase 5)
- PTCH1 (patched 1)
- FOXP2 (forkhead box P2)
- STRA6 (signaling receptor and transporter of retinol STRA6)
- SRPK3 (SRSF protein kinase 3)
- POGLUT1 (protein O-glucosyltransferase 1)
